Gene set: Regulation of the Fanconi anemia pathway
Species: Homo sapiens
Database: Harmonizome dataset Reactome Pathways
Set type: pathway
Association: protein-pathway associations from curated pathways
Measurement: association by literature curation

Genes (10):
ATM ATR FANCD2 FANCI RPS27A UBA52 UBB UBC USP1 ZBTB32
